# GOBP_NEGATIVE_REGULATION_OF_GENE_EXPRESSION_EPIGENETIC

Organism: Homo sapiens
Source: MSigDB 2026.2.Hs, GO biological process

negative regulation of gene expression, epigenetic

Members (229):
JARID2, TDRD9, SMYD5, MTF2, HDAC8, PTENP1-AS, PPM1D, H2AC15, ING2, CBX3, TRIM28, SMARCA5, H2AB1, HEMK2, H1-2, BRCA1, TNRC18, SIRT2, TDRD3, HNRNPU, PADI4, MBD3L5, BAHD1, PCGF2, H2AB3,
H2AC7, SKP1, CENPV, RESF1, MBD3L2, IFI16, SIN3A, SCMH1, RING1, PHF8, CBX7, CBX4, SUZ12, UBR2, TPR, CBX5, PPHLN1, PHC3, MBD2, HDAC6, LMNA, SETDB1, CBX6, PHF1, MORC2,
TDRD5, H2AC25, RSF1, L3MBTL1, CBX2, KMT2A, BAP1, PHC2, PHF2, MACROH2A1, H2AC17, RBM15B, H2AC18, FKBP6, TRIM27, SUV39H2, LCOR, CDKN2B-AS1, LRIF1, ZNF512B, MECP2, PIWIL4, CHEK1, MAX, KDM5A,
EHMT1, YAF2, HMGB1, EHMT2, H2AC19, YTHDC1, E2F6, ZNFX1, H2AC12, HNRNPK, TEX15, KMT5A, ATF7IP, KMT2D, G2E3, EED, DAXX, SIRT7, UHRF1, PHC1, TFDP1, BAZ1A, HDAC5, TDRD1, SUV39H1,
H2AC4, SPEN, H2AP, DNMT3L, MYC, HDAC2, DNMT3A, C19orf84, SAMD7, MBD3L4, PCGF5, TFAP2C, H2AZ2, MBD1, LMNB2, RIF1, HDAC1, ARB2BP, EZH2, H2AB2, SPOCD1, MBD3L3, H2AC13, PIWIL1, RBBP7,
HDAC9, TASOR2, H2AZ1, H2AC20, SIRT6, HMGA2, CDK2, AUTS2, MBD3, TNP1, MACROH2A2, TRIM37, PARTICL, H2AC21, MBD3L1, WT1, KDM2B, ERI3, BMI1, METTL3, ERI2, HDAC4, H2AC1, SIRT1, PIWIL2,
RRP8, PHF19, RBBP4, LMNB1, CREBZF, LHX2, ARB2A, HAT1, H2AC8, HDAC3, TRIP12, KAT8, H2AC6, ELANE, PCGF3, EPC1, MAEL, SPTY2D1, LBR, CSNK2A2, ZNF445, USP7, H1-9P, CSNK2B, BCORL1,
ZNF304, H1-0, ERI1, BCOR, H2AJ, CBX1, RB1, H2AC11, RBM15, H2AL3, NRDE2, L3MBTL2, METTL4, PCGF1, CSNK2A1, MBD3L2B, HELLS, MOV10L1, CDYL, ATRX, BAZ2A, PRMT5, RNF2, UBR5, MGA,
EPOP, TDRD12, DDX4, TASOR, DNMT1, SMCHD1, AEBP2, SMARCA4, MTA1, SMARCAD1, DYRK1A, SMARCA2, MPHOSPH8, RYBP, UHRF2, BEND3, EZH1, BAZ2B, RLIM, SMARCA1, PCID2, H2AX, DOT1L, ZNF512, SPIN1,
CBX8, H2AC16, SDR16C5, PCGF6

Exact source: GO:0045814
